Endometrial Cancer
Homo sapiens, Enrichr library GeDiPNet 2023

Set type: genes associated with a disease
Resource: http://gedipnet.bicnirrh.res.in/

Genes (37):
ATR AXIN1 BAP1 BARD1 CDKN1B CSF3 CTNNB1 CUX1 EGFR ERBB2 ERBB3 FBXW7 FGFR2 HMGA1 HOXB9 HRAS INHBA KRAS MAX MLH1 MSH2 MSH6 MSLN PIK3CA PIK3R1
PIK3R2 PMS1 PMS2 POLE PPP2R1A PROM1 PTEN RAD21 SMAD3 SPOP TP53 U2AF1
